microRNA set: AP000857.2
Species: Homo sapiens
Database: miEAA, NPInter mature

microRNAs (4):
- hsa-miR-431-5p
- hsa-miR-760
- hsa-miR-376c-3p
- hsa-miR-489-3p
